Gene set: negative regulation of cell migration (GO:0030336)
Species: Caenorhabditis elegans
Database: WormEnrichr library GO Biological Process GeneRIF Predicted zscore
Set type: genes predicted for the term from their co-expression with genes already linked to it

Genes (200):
gpb-1, vab-15, syg-2, toe-4, ZK287.1, syd-2, unc-51, rpm-1, C06B8.7, F33G12.6, egl-2, daf-5, nsy-1, kpc-1, rgs-6, slo-1, lron-11, F32B5.7, zag-1, jac-1, clc-8, C35E7.4, lad-2, hst-3.2, unc-9,
ajm-1, W03G11.4, tln-1, unc-79, shn-1, dyc-1, zoo-1, R04E5.8, egl-30, zfh-2, T28D6.4, mab-20, cdh-1, sma-9, unc-6, aex-3, rsf-1, gogo-1, ncam-1, sax-3, coh-1, C02B10.3, unc-80, toca-1, ctbp-1,
C11E4.6, hlh-30, pac-1, spv-1, sup-12, K10C3.4, che-3, fln-2, din-1, jph-1, dpy-21, lin-17, vab-3, unc-2, F26F12.3, exc-7, Y97E10AR.1, dsh-1, mec-8, apa-2, sup-26, gei-4, F28E10.1, cst-2, miz-1,
grdn-1, scd-1, F47G4.4, lrk-1, sdn-1, dlg-1, unc-103, atgp-1, rga-9, lrch-1, unc-70, gap-2, unc-73, unc-44, ncx-3, frm-3, twk-2, anoh-2, ttyh-1, inx-1, frm-7, K09F5.6, hif-1, cdh-9, lin-59,
egl-19, ced-11, cfi-1, zfp-1, Y75B8A.6, dip-2, ldb-1, cls-3, madd-2, unc-33, F46H5.4, dgn-1, spc-1, sup-37, C29H12.6, nhl-3, W06H8.6, C14A11.2, R03H10.2, nrx-1, daf-3, daf-19, tpa-1, C24A8.6, ddr-2,
set-19, ephx-1, ptp-1, chd-7, wdfy-3, gbb-1, nlr-1, ddr-1, ttx-1, tag-278, Y67D8C.9, sad-1, acy-1, F54E4.3, unc-83, fmil-1, dys-1, bug-1, syd-1, alg-1, klc-2, mig-10, plx-2, unc-36, jmjd-3.1,
pha-4, unc-53, F57A8.1, unc-10, ebax-1, hda-4, aat-3, M02E1.1, cbp-1, attf-4, elks-1, Y39G10AR.11, cpna-5, Y54G2A.26, ceh-20, magi-1, mpz-1, fmi-1, hlb-1, F54C8.6, Y64G10A.7, Y43F8C.3, ten-1, dgk-1, unc-13,
bam-2, F25F8.1, unc-16, let-526, tub-2, B0198.3, syg-1, chd-3, ptp-3, gei-8, mig-38, crb-1, myrf-2, dep-1, ptl-1, ptrn-1, F52G3.1, F10G8.8, afd-1, olrn-1, pitp-1, lin-14, max-1, rig-1, jnk-1
